# ZNF623 (zinc finger protein 623)

Organism: Homo sapiens
Source: ChEA3 tissue library, urinary
Content: genes co-expressed with the factor in samples of this tissue

Co-expressed genes (300):
ICE2, GS1-124K5.2, ZBTB37, AVL9, ZNF81, ZNF85, ZNF562, ZNF429, SFT2D2, MGA, ICA1L, ZNF37BP, SPIDR, ZSCAN25, ZNF736, FNTA, ZNF264, S100PBP, VPS13B, ZNF780A, CEP192, ZNF430, THADA, ZKSCAN1, ZNF611,
ZFYVE26, ZNF587B, LCLAT1, INTU, ERVW-1, PGAP1, NOPCHAP1, SLC30A6, ZNF587, GK5, PUS7L, CATSPER2, CCDC125, GOLGA3, AP3B2, POU5F2, RP11-124L9.1, GPATCH2L, ZNF549, LINS1, ZNF708, TIGD1, SMG1, ZFP14, SLC22A25,
BMPR1A, SLX4IP, NOX5, SCART1, AP004289.1, EHMT1, DDHD1, GPR137C, ZNF630, NHLRC2, ZNF506, SZT2, PTK2, ZNF252P, ZNF621, TOR1AIP2, SERAC1, ZNF814, AQR, ZNF100, ZNF28, ZNF124, FSIP2, KIAA1328, YEATS2,
LIMD1, DLEU1, B4GALNT2, CRACR2A, MRTFB, UBN2, RASEF, CFLAR, ZNF470, USP6NL, ZNF776, PRELID2, FRK, KANSL1, METTL8, EFCAB3, ATG14, ZNF37A, PIK3C3, UGGT2, ZNF440, ALG11, SPATA31G1, RP11-114M5.1, NMNAT1,
AC002543.2, ZNF320, ANGEL2, SH3GL1P1, ZNF8, STK3, MAVS, EEF2K, CATSPERB, SLC35E2A, ZSCAN29, CYB5R5, CSPG4P12, GTF2IP7, UBXN7, ZNF500, LYRM7, SPG11, DNAJC10, ANKMY1, ZNF774, TSEN2, UNC80, VPS8, POC1B,
CLASP2, SLC13A4, WASH5P, RPAP2, SANBR, ZNF514, ZNF493, ADAM32, PSMD10P1, NPIPB4, TMEM182, ZNF107, OTUD7B, FBXL4, COA1, EXOC4, ZNF250, RP11-474L11.5, RP11-453N18.1, ZNF254, SPDYE10, MTAP, RAD51B, MTRFR, PLEKHM1P1,
ZNF417, MRPL42, ZNF321P, NEDD4, ZNF471, TBC1D12, PROX2, MYLK3, CYB5R4, ZBTB40, RP11-705C15.2, RP11-124L9.2, ZNF799, ELMOD3, CTD-2554C21.2, NFX1, ZNF680, CLN5, HACE1, FAM228B, SPICE1, MCM9, KYNU, HERC4, CTCFL,
RP11-551L14.4, ZNF200, DELEC1, ZNF551, ZNF561, ZNF765, GDAP2, SNAPC3, ATP9B, ZNF160, DDX6, ZNF451, ZNF772, ZFPM2, ZNF619, LARGE1, KIAA0586, KPNA5, EMP2, LRCH3, NF1, ARL17B, FAM185A, NUGGC, SRP72P2,
CPSF2, ZNF652, BCAS3, IQANK1, ZNF329, ZNF670-ZNF695, ALG10B, UEVLD, CEP97, ALOX12P2, ALG9, GTPBP10, ZNF624, N4BP2L2, ZNF519, SLC35A3, IKBKB, ZNF788P, PHLPP1, PRDM7, RP11-420K10.1, FAM241A, AKR1B15, HNRNPA1P54, ZSCAN30,
C20orf144, SCAI, RP11-473O4.1, RP11-1023L17.1, IGFL4, HINFP, RP11-1023L17.2, ST8SIA1, ZNF548, LCOR, USP33, MAPKAPK5, RDH16, ZNF292, ZNF280D, ALMS1, NRBF2P5, TMEM161B, ZNF268, PFN1P2, ASCC1, CCDC169, ACSBG1, SYDE2, ZNF207,
TRAF5, ZNF559, GSTO2, RP11-631M21.7, WDPCP, PPIP5K2, RP11-484L7.2, ACSF3, ZNF780B, ZC3H11D, INTS6, LRRC37A2, EP400P1, RP11-75A9.3, REL, ZNF558, HOOK3, ZNF675, RNF169, SPDYE16, DCDC2B, CCDC122, LCN15, ZNF26, OMG,
ODF2L, BNIP3P42, POFUT3, UBAP1L, SPDYE2, NAPB, MLANA, RABGAP1L, POLR2J3, OLA1P3, STK31, KIAA2012, STAG3L5P, RP11-226E21.4, SIDT1, ZNF714, APOL4, SRD5A1, RP11-10O17.1, ORC4, HERC2P9, ZNF426, PLEKHM3, RP1-76C18.1, HCAR1
